Organism: Mus musculus (genes given as human orthologs)
Source: Harmonizome dataset ENCODE Transcription Factor Binding Site Profiles (part 2 of 2)
Set type: transcription factor binding site profile
Association: gene-transcription factor binding site profile associations by binding of transcription factor near transcription start site of gene in cell line
Measurement: transcription factor DNA-binding by ChIP-seq

Genes, continued:
LAMTOR1, AGPAT5, ILF3, MLLT1, ANKRD54, SLC7A6, CAMK1D, CYB5D1, TFCP2, RPL37, DERL1, PLEKHH2, OAF, NCEH1, POLR1E, MIA2, IFTAP, C20orf173, METTL25, NTMT1, CSF1, HAUS6, FLNB, CEP83, COPE,
ENOPH1, STK10, SMTN, BCAS3, RGCC, RILP, FBLN1, NOL6, XPC, PIM1, DIDO1, SLC4A11, MYG1, CERS5, CCNG2, FNTB, RPS12, DUSP2, ARHGDIA, ITGB1, LMF1, BCAS2, ZDHHC3, MACROD1, RCC1L,
DDIAS, AP3B1, CTPS1, SEPTIN10, NCS1, SMARCD1, ADNP, SPOP, NME2, ERI1, ANKRD24, PDE12, CCDC57, MARCHF11, MPDU1, FCHSD2, SNORD99, AGBL3, WRAP53, NOPCHAP1, VPREB1, MINPP1, ADAMTS1, PRDX2, CEP76,
NUP62, DOCK7, RPL41, PIERCE1, AGFG2, ST6GALNAC4, RNF168, COPZ1, E2F1, TMEM68, NPM1, DCAKD, ALYREF, PSMG1, SCAF11, ZNF316, AP3D1, HSF2, BRAT1, MEA1, SRF, FTSJ3, GPC6, SLC25A5, MFAP1,
NUDT3, DBT, ALG11, FYN, EIF3J, UCK1, DROSHA, CFAP119, RBM25, OSER1, ASPH, DDX19B, VEZT, MBD5, METTL1, CNST, DGAT2, KXD1, SSB, AMMECR1L, GZF1, TBC1D17, GLYR1, EIF4A3, PIGL,
GPHN, CACNG2, EEFSEC, MAPK1IP1L, SLC33A2, MND1, ADSL, ZBED4, VAPA, EPG5, H6PD, TCTA, ZFYVE16, D2HGDH, SLC35E4, NME4, VTA1, PRMT5, SNAI1, GPATCH3, HACL2, MCM3, KAT2A, ARID5A, C11orf58,
ARHGAP39, TNPO2, CD44, OSTM1, YTHDF2, HARBI1, TBL3, C15orf62, PABPC4, ATP23, CDK5RAP3, CAMSAP2, NAMPT, ABCC1, ABCB6, ZBTB40, CETN3, CFAP184, ZFAND3, AARSD1, NDOR1, GXYLT1, ILF2, HSPA14, SLX1B,
NOC3L, ASB1, PRELID1, MRPL49, TIMM10, YIPF2, CADM4, DNAJC27, WASHC4, NOC4L, RMND1, CHAMP1, FAF1, RNF14, IMP3, SPHK2, EIF4EBP2, FAM185A, ESF1, PFAS, SNORD2, BACH1, CTDSP1, NUDCD1, CCDC85B,
REXO4, MYO5A, BORCS7, MIR17HG, VPS26A, MKNK1, CEP131, FTL, AZIN1, SIN3A, LZTS2, NFAT5, SUPT3H, MRPL18, CHTOP, DBNL, NUP93, ANGPT1, ZNF248, USP8, SLC26A2, RPS7, TXNL4B, HSP90AB1, POLR3D,
VPS11, AP2M1, PPP1R14B, CUTC, MAP4, PDF, PDS5B, PKM, LZTFL1, MIGA2, HADHB, DHX33, TARDBP, SLC39A7, TBC1D5, RAP1GDS1, SMG8, BABAM2, DTWD1, GTF3C5, MEIG1, TMED5, COA7, PIK3C3, SCAF8,
SIAH2, ZBTB21, PPIA, SAP30BP, G6PC3, WIPF2, MRPL39, ZFP41, ACADM, NCBP1, TLE3, USP2, MAPK11, NUMB, PACSIN2, AAMP, CENPK, MORC3, NAA20, PRDX1, EXOC8, USP16, ZBTB24, POLDIP3, ZBTB9,
MTSS1, SLC4A2, MARF1, FAM216A, PPIF, PITRM1, GALK1, RCL1, ATP5MK, PARP3, YJU2, AFG2A, UBAP2, CNBP, IL6R, EXOSC6, ERCC5, MBTD1, CCDC43, MRPL30, TSEN2, RBM4B, TTC7B, EID2B, CDK13,
RNF157, MKKS, PIK3R2, PAK1IP1, LTV1, CPQ, SRSF3, EAF1, CDH18, TFRC, PARPBP, SERF2, RBM34, ENGASE, RPS27L, DPH5, PIP5K1C, CIAPIN1, RELA, AIMP1, EIF2AK1, SUMO3, OAZ1, DHX58, SMARCD2,
ODAD4, MYNN, DSE, SKP2, YKT6, PNPLA7, SEC61B, COX20, COA5, RMC1, POLR1F, KRTCAP2, RBM48, LAS1L, NOA1, PSAP, SLC3A2, HNRNPM, CCDC47, HAUS8, MFSD1, UBL4A, UBE2N, RABGGTB, FZD1,
EEF2, PRIM1, BRD1, NDC1, YAE1, CCDC71L, LRP11, FBXL9P, TUBB, TTBK2, BAHCC1, ATF5, BRME1, SEPTIN2, WDR76, ADK, STRADA, HMMR, PIAS4, PCYT2, FBXO30, TOM1, TDRD3, CDCA2, RPLP2,
H3C8, WDR12, UVSSA, METTL3, MIR22, CCDC146, HM13, ERBB2, CIAO2A, MAPK12, TRIM65, BAALC, BLTP2, TARS1, MAN1A2, SAE1, NCBP2, COQ4, PSMA4, KCNN4, FNIP2, DGCR8, PITPNB, TYMS, RPL14,
RBM14, GEN1, KLHL27, C5orf22, MTPAP, MAFF, CIAO1, TXN, SNRPG, NUPR1, MGA, MRPL51, HEXA, MSTO1, SERINC1, STIM2, SLX9, GAS5, ATP5MF, ALAD, MICAL2, CELSR3, BLCAP, HNRNPA1, ARHGAP18,
ORC4, SND1, PDK4, FAAP20, ZRANB2, REL, TTC3, EXOSC10, MPDZ, TUBGCP6, RFLNB, TMED10, RPS15, ACTR6, TOR1B, VARS2, TMEM41B, ZNF146, DPY19L1, COXFA4, GSTP1, GPS2, RPL30, MRPL20, ATAD5,
RPS4X, NADK2, NPEPL1, ERCC8, RIBC1, PLD1, RSAD1, SPC25, RPP40, METTL18, NRM, OTULIN, TNPO3, PYCR3, IVD, HPS6, EIF4H, CHCHD5, DRG1, HAUS2, RRP12, PLEKHJ1, TMEM41A, ARGLU1, SRGAP3,
PTGS2, UGGT2, CDC42SE2, NUP153, SLC10A3, DPH2, RBM19, NLE1, CSTF1, ORMDL3, EMSY, PHC2, MLYCD, TCERG1, HAUS4, MTHFD2L, PTBP3, JAG1, TMEM63A, SMARCAD1, TTC33, KDSR, GLT8D1, MIR486-1, EIF4A2,
LOXL1, ZC3H11A, CDK2AP2, CYP20A1, ATP6V1G2, P4HA2, NGF, FAM168B, SCAND1, SESN1, FBXW8, ATXN7L3, HS3ST3A1, SIGMAR1, TATDN3, PPP1R9B, SPATS2, CASP7, ZNHIT6, CBX6, CLIP1, AMD1, CPPED1, DIMT1, FAM120B,
TOMM20, LRTOMT, BYSL, UNC50, TRIM44, NUCKS1, ULK2, PABPC1, PCBP2, SART3, SF3A1, PHKG2, SURF2, BOP1, DOCK4, PNPT1, PRR7, LMAN2, CITED2, KLF5, MECR, NLN, IRF2BPL, RECQL5, ACOT8,
GTPBP10, ZNF148, BRIX1, ZCRB1, NUP85, PARP1, SLC30A1, AURKA, ENTPD4, MATCAP1, SNORA74A, PTRH1, APOBEC3B, MDN1, DHRS7B, SDE2, MTCH2, PET117, BCAT1, PTPMT1, SERP1, SERTAD2, TBC1D22A, FAM3C, SNORA17B,
WDR25, C5orf52, WARS2, FUBP1, TBL1X, NUP160, LRRC24, RPS11, CFAP298, KCNQ1OT1, ATG3, ZNF566, HMGCL, USP43, IL17RA, ZNF729, ATF3, VASH2, ZFP36L2, CCP110, ZNF3, DNPEP, DUSP3, LNPEP, PFKM,
STRAP, SKIC3, RPL34, RARS2, DCAF13, ZNF622, BSG, BRD10, EMG1, UTP18, FEM1A, JAGN1, DUSP12, PAXIP1, MED21, COQ9, SLC66A2, TRMT61B, NFX1, CDCA4, RABEP1, CRY2, NEK2, QTRT1, BIRC5,
EIF4G1, TSEN34, RSPRY1, SPTY2D1, FDXACB1, ID2, HSPD1, CYB5R3, TMUB2, PGK1, PTGES2, ZNF207, TGIF2, COLGALT1, RRN3, HNRNPUL2, DNAJC17, PIGC, ACTMAP, AMOTL2, KRR1, RPS8, DDX18, ATF1, CCDC88A,
RXRB, NCBP3, PSAT1, URGCP, ATG4B, SNAPC4, PWP1, PFKL, ADRB2, ZBTB14, CHST2, CHRAC1, PRLR, ZC3H13, ACTRT3, RNF40, THRAP3, SNRPA1, MRI1, ANO6, FOXRED2, TMUB1, RPN1, STARD7, PATZ1,
GJB4, NEURL2, ARMC1, CAPRIN1, SECISBP2, NOL8, GPAA1, VKORC1, MGME1, PPP1R12B, DCTPP1, METTL13, TCTN3, PDAP1, ST3GAL1, ANKIB1, GPX1, YBX1, ROPN1L, PIK3IP1, IL4I1, PES1, COX18, TTC16, MTMR4,
EEIG2, TRAF5, MEGF10, TMEM147, DDX56, SLC38A6, SMURF2, MRPL11, ECT2, NSL1, TRAPPC9, USPL1, UBA1, NCAPG2, FHIP2A, IRF2BP2, WRNIP1, BANF1, TMEM201, SDHAF1, SPAG9, FUBP3, TPP2, GRPEL2, RPS10,
CDCA5, SCD5, LURAP1L, KIF1B, UBB, SLC39A13, ZNF219, PHTF2, ANAPC1, RBM38, CFAP96, MRPL27, HNRNPA3, CTDSPL2, GTF2IRD2, CAND1, AKAP1, FBXL20, CUL3, CUTA, HAS2, PRPF19, WDR36, RNF167, SS18,
PSMB4, KIF11, WDHD1, MED23, RALY, GTF2F1, MAZ, TIPARP, TM9SF1, RWDD1, MRPL9, ADAMTS14, ACO2, HSPA4, RAD51C, FZR1, CSNK1E, ZFP90, SNHG6, NEAT1, HINFP, GFER, CCNE2, C18orf54, ZWILCH,
SOX12, NAA16, NSRP1, MOB1B, GGCT, RTN4IP1, PELP1, TOP2A, NELFA, AACS, MAK16, SNORD35B, AFG1L, SNRNP40, BRCA2, UBL7, YBEY, NDUFAF2, CCT3, FASN, REXO1, SMC6, DHRS1, CAMK2D, CDT1,
ATM, CMTR2, MED27, VPS28, SNHG1, CLPP, IBTK, ZNRD2, DDX31, POLR2L, CYB561A3, CCDC191, TRIM47, TIGD5, PRKCSH, UBE3D, TOM1L2, PCGF2, PCNA, TXNDC17, THAP7, ALKBH1, PNRC1, NMT2, F3,
RPL4, ZBTB44, TCEA1, CCDC117, CLTC, DHPS, DCTN6, GAN, USP36, DOP1A, RCN1, ANKRA2, MTFR1L, SQLE, TMPPE, MORN1, TMEM216, NVL, SCARNA13, HYLS1, DRC3, UMPS, YDJC, RAD21, TMX1,
RPP38, RAB3GAP2, NT5DC3, COQ8A, SIRT6, NKTR, BUD31, YBX3, MIR423, POLR2I, GOLT1B, PUS7, NUDCD2, EMC2, BARD1, GOLGA2, SMG5, DR1, AP3M1, TUG1, CCDC91, ATXN7L1, ZBTB1, SLC2A4, OGG1,
MIPOL1, SUZ12, SNAPIN, ANKRD1, METTL5, PARN, GFM1, NFKBIL1, INPP5K, WDR90, SNHG8, LIG3, MTX3, HSF2BP, RASA3, TSPAN5, BTBD19, CHCHD1, MAP3K2, EMC1, SNRNP27, NATD1, FIGNL1, USP28, TPK1,
GLT8D2, SLC38A1, TMEM132A, SYNE3, INF2, CENPO, CYP8B1, BAG6, RAB5IF, POLM, RAB30, LGALS3, RPL35A, POLE4, SLC20A1, THBS1, ZNF609, MRC2, CNOT8, P2RX3, PDPR, CCNO, SNX15, ATOX1, RANBP1,
LRRC14, DPH3, MINK1, PALM2AKAP2, STX16, MIR210, STK40, NR2C2AP, TMEM127, CDC42BPB, SNORD87, MOB3A, TSTD2, SMN1, TTLL12, IMPA2, PHF5A, NPR3, PSPH, ADAM17, SRP19, DNAJC8, ATP7B, VARS1, HES1,
PPP3CC, TMA16, PTP4A2, NFIC, RPL36, STOM, GCFC2, TATDN2, MXD4, RAB14, RECQL4, PLCD3, TLE1, GUK1, CFAP20, SLC35E1, ARHGAP11A, SLC44A1, POLE3, CTXN2, PIM3, MIEN1, UXS1, JUND, TRPC2,
MIR762, NAGPA, MEIS1, NSUN2, SNORA61, BAX, SRP68, HTR4, ANAPC11, RRP15, CMC2, ZHX1, TSSK6, PLK2, GLB1, PPAT, RPS6KB1, CACTIN, GFOD1, TMEM203, C11orf24, PTRH2, PPID, RSBN1, GFUS,
GBP3, DPY19L4, HSPBAP1, QRICH1, ANKRD10, REXO2, ANAPC5, G3BP1, LDHA, VSTM2L, WBP1, BNIP3L, CCT5, PRELID3A, DDX55, RNF145, PTGER4, RPL27, ALG12, OTUD4, SLC9A8, ADIPOR1, GNL3, ZNF646, SEC24A,
ERLIN1, LRRC57, PTK2, SNORD4A, TRAPPC3, MRPL17, COASY, LPXN, OGFOD2, EEF1G, PEX1, RCBTB1, CSNK2A1, ESS2, POLR2E, MARCHF6, RNFT2, MRPL45, RRP1B, RPS13, GRK4, THOC5, ABCE1, ARRDC1, CHST12,
KIDINS220, ATP5F1D, TWIST2, RBM39, CHMP7, TRAPPC4, SPRTN, GARS1, ZNF384, EIF3E, NDEL1, ACTN1, PDIA3, SNORD37, SAMM50, FAM89B, VWA1, TMEM250, DCTN1, GON7, ALCAM, GTPBP2, DCAF10, GAA, RPL35,
MIEF1, COMMD5, GDPD1, FKBP3, SUFU, RPS26, EDEM2, PTPDC1, C8orf76, SINHCAF, AMN1, HEXIM1, SMNDC1, MIR301B, PIBF1, TONSL, YPEL5, EIF4E, SAYSD1, ABRAXAS1, NOL10, DDX20, UGGT1, CANX, FBXW2,
DHX35, RRP1, MAP2K3, SENP1, QTRT2, C18ORF21, PPP1R7, HARS1, EME1, TBC1D24, TAF8, TPST2, ANKLE1, RPS3A, PUS7L, NDUFA5, ZFP1, DDIT3, ARMC6, CRAMP1, KCNK5, DDB1, PI4KB, PRDX5, TTC27,
ME2, TGS1, RPS15A, RPL9, RPL22, TTC8, PDCD11, FSAF1, MICU2, MTMR10, DGUOK, FAAP100, LTAP1, HK2, TDRKH, GLRX2, SLC9A5, RABL2A, SCO2, CCDC126, HLA-DMA, THUMPD3, NR1D2, LYRM7, SNORD52,
EIF4A1, DUS3L, ERLIN2, XPOT, ZNF516, PSMB10, TBCB, MAPK8, EGR2, LTBP2, PPM1L, RUBCN, METTL22, POLG2, IRAK2, DYNLT2B, SNORD55, EIF2A, ANKRD37, SRSF6, LCORL, RARS1, SSMEM1, ELL, STOML2,
RASAL2, DHRS9, SH3BP5L, NADK, MAFK, ALG1, CENPB, TBC1D15, NDUFAF4, GSTCD, TEX9, NDUFB5, RABEP2, KPNA3, DCTN2, PRORP, ADARB1, ZBED5, NMRAL1, ZNF335, TPRG1L, TRPM7, PCYT1A, UBP1, UBAP2L,
COX6C, TRAP1, ARHGAP12, SPRED1, FNBP4, MERTK, XBP1, ZNF668, COX4I1, RPS28, CDC42SE1, HEATR1, NCKAP5L, GALE, RBM6, MRTFA, PRPF40B, XRCC5, EIF5A, ZGRF1, RPL32, DNA2, EMC7, AGPAT4, DENND6B,
WDR75, TFDP2, ENY2, TARS2, LRFN4, TSR2, PSMD9, TRMT44, ZNF251, NAA50, HAGH, DCPH1, UTP4, NUP155, DCAF12, GET4, ESPL1, NOM1, ELOA, DHX9, NABP2, BHLHE40, RPL28, PRMT7, ZHX2,
S100PBP, RND1, PCBP3, BCDIN3D, NT5M, CYP46A1, ELP1, EMC8, CNOT10, TBC1D7, SMARCE1, DGAT1, LMBRD1, PEX11B, PPIG, TRNT1, EPB41, ROMO1, ST13, SGO1, ODC1, ZNF408, SNORA21, RPL22L1, MTDH,
RIDA, VGF, RFC4, WDSUB1, ZNF91, PIKFYVE, PPRC1, CCN4, DCP2, ANAPC15, SLC30A5, CRTC1, EEF1AKMT3, CCM2, SLC35A5, RAPGEF3, THOP1, LRSAM1, HS2ST1, SMAP1, XPO5, ITGB7, TMEM11, ARFGAP2, TSFM,
PHYKPL, ASB5, ASXL1, PUM3, FKBP7, MYL6B, LIMS1, PRUNE2, LONRF1, TMEM263, TAS1R1, PPA1, MBD1, DENR, SLC43A2, ABCA12, MRPS18C, ACTR3, GSK3B, TMED7, ATP5MC3, AP1AR, CCDC107, SLC12A9, KDM5C,
RACK1, NAP1L1, HILPDA, FAM222A, RPS25, DDX50, SNHG10, SOCS1, RNASEH2B, CNNM2, CDKL3, TIMCC, CATSPER2, SLC25A39, CHD1L, IDUA, MRPL21, PAPOLA, ADAT3, EEF1D, C21orf91, PLEKHG3, BORA, DNAJB9, KLHDC3,
RNF38, SIL1, UBAC2, NUSAP1, FIRRM, OBI1, NOP14, FAHD1, TCP11L2, RBM22, PDK2, CLUH, SLC25A26, HSPE1, SERBP1, SDAD1, NOCT, TAB1, POLE, HDGF, SOCS5, SRSF4, FOXN2, IRGQ, UBE2D2,
KMT2C, GTPBP1, AKAP11, P3H4, POLDIP2, CCNL2, XPO4, RPL12, MRPS7, RPL7, DYNC1LI1, CAGE1, ITFG2, TOP3A, TTC9C, SMC1A, ATIC, AP5S1, PRKAB1, TPM4, SNORA16A, MVK, ZSWIM3, PPM1G, FAM53A,
FLII, MCM2, SUN2, FKBP1A, DDX24, SELENOF, IL1RAP, AMPD2, KATNBL1, TMEM101, GCHFR, NAA25, LYAR, ANKRD11, ZNF707, RIOK2, ANKRD49, ACAD11, ERCC3, GCSH, USP34, PASK, SRSF10, GNL2, RRAS,
RHEB, RAB8A, UBE2I, HMOX1, METTL23, SERINC4, TROAP, NUFIP1, DYRK2, UBA5, ERCC6L2, MSH5, ATP1A1, WASHC5, OSGEP, TMEM107, ODR4, UBXN6, COG4, KMT2E, LASP1, RBM43, CNTD1, CHD3, KDM5A,
MFHAS1, ZNF367, PYROXD1, LIMK1, GYS1, TMEM169, ZZZ3, HNRNPA2B1, SRFBP1, CREBZF, IST1, GSG1, TRIO, DMAC2, POM121, KIFC2, METTL2A, NFIB, RRM2B, RAB24, SLC6A15, INTS1, ACAT1, KLHDC4, UBE2V1,
LOX, ACADVL, HOXC11, WNK1, CDC6, NACA, CKS2, APPL2, USO1, BAG4, KIZ, SAP130, LOC100505767, DYRK1A, RPTOR, ZNF317, MTA2, KCTD9, ETS2, COMMD3, RNF139, RBAK, PTEN, PSMB2, PBX3,
GAPDH, MTNAP1, MEPCE, TGIF1, IPPK, OXLD1, CHCHD6, JAG2, CALCOCO1, TTI2, PARP11, RFESD, GTF2F2, EARS2, BLOC1S6, NEURL4, DTWD2, LSG1, ERRFI1, MCOLN1, RAD1, SUCO, SNX18, C1orf174, SGTB,
B3GAT3, RTBDN, MPHOSPH10, ABHD17C, ANKRD40, MAX, RMRP, THBD, RPL39, ZBTB49, AHCYL1, EME2, MICAL1, CCNQP1, NARF, DUSP1, KDM1A, L2HGDH, TMEM79, PTDSS1, TMC6, IKZF5, POLR2J, FAM32A, RPS20,
SEC11C, EPRS1, ADAM15, TOB2, SNORA2B, PHF7, CCDC18, VTI1A, RAVER1, GAMT, MIR345, YIF1A, NAT10, FAM229B, SNORA64, MCPH1, SLC39A10, TMED1, FMN1, NAA10, PDXK, CDK5, GBA2, CDC73, CRLS1,
SCAF1, LACTB2, SIMC1, ZFR, BIVM, PRKAR2A, TMEM69, TRAPPC13, CAV1, TP53, WDR26, CTU1, KRT80, UQCC4, ADO, RHOA, PLSCR3, FAM91A1, GPBP1L1, SBNO1, LBR, SELENOS, FANCL, S100A4, PTS,
NAXE, UBE2G1, PGD, RPF2, PPP4R3B, CMTM7, NDE1, STRN3, PODNL1, YAF2, RHBDD3, ZNF277, WDR3, PDXP, RPS27A, MIR19A, EPOP, TCP1, RYBP, TFB2M, PREP, RPL27A, DUT, SGPP1, OSBPL1A,
BRD8, RCC1, ELAC2, ZNF771, ADAT1, POMT1, HSPB9, HRCT1, DNAJC1, MKRN3, TAF4B, AKAP10, ZPR1, CCT4, ELP6, MPZL1, DHX40, DDX28, GTPBP4, DGKZ, TRMT1, GTF2H3, BCAP29, VPS29, FBXO32,
ARHGAP10, TENT4B, SET, NHLRC3, NCAPD2, STMN1, GSTO2, ZNRF3, MORF4L2, GSTO1, DIS3, BIRC2, ARID2, ZNF519, SF3A2, QTGAL, PIGP, POFUT2, POP1, RXYLT1, MYH9, PCOLCE, CDK1, RNF126, PSMD5,
WDR82, WDR43, UBE2B, LSM3, SPHK1, ZNF446, TRMT11, CALR3, NOL12, LDLRAD3, TECPR2, SPRYD4, CD14, RANBP2, U2AF1, CDC20, MIR130B, BRIP1, SLC25A40, POLA2, CAMKK1, RNASEK, GFOD2, SRC, SCD,
TXNIP, TRMT10A, CMPK1, MMACHC, TASP1, MRNIP, FADS3, SNORD45C, DEPTOR, XTBD1, RAD51AP1, GABPB2, MINDY1, DAXX, ANKH, MNS1, SNORD96A, POLR1G, TRMU, INCENP, DYM, VPS33A, ZC3H10, ZC3H6, TTC21B,
SMIM3, SLC25A11, VIM, ZNF383, HSP90B1, CRELD2, FAM171A1, STAM, FABP5, PTCD3, RDH13, MTG2, SLC16A1, LENG8, ILK, FOCAD, ACAP3, ATL3, UGP2, PRMT3, MANF, RNF185, TTC13, WSB1, UTP20,
KIF2A, CFAP410, CDV3, POGLUT1, LRPPRC, INTS6, POLR3F, BET1L, TRIOBP, C19orf44, KLHL20, PDIA4, ELOC, TFAM, GART, USP31, MRPL58, RPL7A, CSTF2T, RIC8B, ADPGK, KAT14, JUNB, SRPK1, NEK9,
H4C8, NDUFS3, ETF1, POLR3A, ZNF688, TBPL1, CCT8, UBALD1, NAA40, NDUFV2, DHX8, CCDC9, COX8A, MEX3A, SPPL2A, AP1M1, TMEM198B, KANSL2, TJP3, DHX16, MMAA, GNPAT, KHDRBS1, CDK20, ZNG1A,
TIMM29, EIF1, MTHFD1, PER2, NDUFS4, DANCR, HYOU1, HIP1, DYNLL1, FAM20A, TSACC, MGAT2, SNHG12, RNH1, MTG1, MYSM1, POPDC3, SNX5, UTP25, MSL2, MICU1, GTPBP3, SNN, DHX38, MOGS,
RPS21, COPS4, VAMP4, TMSB10, NCOA4, POLD2, RAB5B, SNORD58B, RNU11, MYCBP, DNAJC2, CCDC167, GABARAP, FNDC10, RNU12, NUP50, MDH1B, CPEB4, CD47, TOMM70, PMM1, RTEL1, SIRAL2, NFKBIZ, HAPSTR1,
HINT1, AP4S1, CSDE1, WEE1, PSMG2, E2F3, DDX10, AP5Z1, MID1IP1, KPNB1, RBM33, ITPRIP, RBM15B, EIF2B3, POLR2M, DEGS1, ARRDC2, SAR1A, MRPL13, TRAM1, RNASEH2A, USP22, FLNC, RCBTB2, ARID1A,
SFT2D3, SUPT4H1, NIT2, SF3B1, CEP192, ATP6V1D, SLC35C1, LRP12, ZFP62, GOLGA1, SUDS3, COX15, COQ10B, SRRM2, CLPTM1L, FAU, MTF2, ANLN, PTBP2, SETD5, PDZRN3, RAD9B, RPS6KA5, BEND6, SEC14L1,
CLHC1, ANKLE2, TNFAIP3, ZNF365, COPS8, WDR7, RIOK1, HMGXB3, ZMYM5, FZD7, EDA2R, BRD2, MRPS2, LDAH, WDR18, CACNB3, HLF, PRR13, CEP95, METAP1, KLHL21, MIR22HG, RAD17, AVPI1, NUTF2,
SLC75A1, GPX4, UQCC6, SLTM, TMEM144, KIAA0232, NFYA, CFAP57, AARS1, WDR73, ATP5PB, RIF1, HTRA2, KLF16, ZNF770, CAD, PLA2G2E, PALS1, LRP1, PDLIM2, MED31, UQCC3, DDRGK1, UBTD2, INTS15,
LRIG1, DHX29, CHLSN, ORAI1, WDR81, MMADHC, ASB6, BAP1, COMMD9, CKS1B, TSPAN4, SNORD49A, SRGAP2, DRC9, ASCC3, SRD5A1, TMEM208, OST4, MRPL54, FGFBP3, TASOR, DBP, RAI14, NDUFA7, HDGFL2,
XPNPEP3, DLG1, ZNF692, VMP1, TCF4, DDX41, GABARAPL2, PINX1, EIF2B1, VTN, PER1, CNPY3, CSNK1G2, FGD6, CHKA, ZFTRAF1, ZBTB11, NUDT5, LHX2, ZFP28, SNHG4, DIAPH3, GADD45G, BRF2, DAP,
MAML1, WDR70, RBM26, RPS17, ARPC5L, MRPL44, MIF, TMEM120A, WNT6, TPX2, TNK2, ABHD11, DLX2, TRIR, ANGPTL2, UBR7, RRP9, MCRIP2, THEM4, LSM7, HNRNPH3, DOCK1, ZNFX1, MRPS5, FURIN,
GLE1, C22orf23, ZBTB10, KPNA6, AGAP3, CENPW, CSTF3, CACNB2, EHMT2, PPP1R15B, MED20, DUS1L, LRR1, MMAB, FAM168A, MYBBP1A, NME3, ACTN3, CLN8, SLC19A1, PARK7, CREBL2, CENPU, ABHD14A, WHR1,
MED11, LIPT1, ARMC7, SLC16A13, NOP16, JRK, EIF1AX, SLC20A2, CSE1L, AFMID, DNAJB4, SNORA78, IRAK4, NXT1, PDIA6, ZMIZ1, ATOSB, DDX5, VPS25, USE1, RABL6, HSD17B7, INTS2, DNAAF19, POR,
POLR2A, MED17, PLPBP, CLNS1A, STK11IP, RPS2, RUNX2, MIX23, ZNF444, NIT1, IDH2, IFRD2, TEPSIN, APRT, GIT1, ARL6IP6, C9orf43, ACP2, RRP8, WDFY2, LRRC59, OXNAD1, ATR, SYS1, PLOD3,
MAP1LC3B, FAM174C, S100A6, NARS1, SURF6, TNRC6C, SPTSSA, HBEGF, ABRACL, DPAGT1, SHMT1, RBBP6, RPS27, MCFD2

Gene set: MAX_C2C12_mm9_1
